# NONHSAG008571

Organism: Homo sapiens
Source: miEAA, NPInter mature

microRNAs (15):
hsa-miR-493-5p, hsa-miR-21-3p, hsa-miR-34a-3p, hsa-miR-152-3p, hsa-miR-449b-3p, hsa-miR-186-3p, hsa-miR-34c-5p, hsa-miR-543, hsa-miR-449a, hsa-miR-144-3p, hsa-miR-217-5p, hsa-miR-224-5p, hsa-miR-590-3p, hsa-miR-369-3p, hsa-miR-374b-3p
